Set: regulation of cellular protein metabolic process (GO:0032268)
Species: Danio rerio
Database: FishEnrichr library GO Biological Process 2018
Set type: genes annotated to a Gene Ontology biological process

Genes (9):
cdc123, cyfip1, cyfip2, eif3ha, eif4e1b, eif4ea, piwil1, pum3, rpl10
